Curated Gene Ontology annotations of one organism
Evidence codes: IDA direct assay; IMP mutant phenotype; ISS sequence or structural similarity

protein homotrimerization (biological process, GO:0070207)
- BLOT5 (Mite allergen Blo t 5): involved in, IDA PMID:17445876

proteolysis (biological process, GO:0006508)
- A1KXI1 (Trypsin Blo t 3): involved in, ISS

extracellular region (cellular component, GO:0005576)
- A1KXI1: located in, IDA PMID:12752596

IgE binding (molecular function, GO:0019863)
- A7IZE9 (Mite allergen Blo t 21): enables, IMP PMID:22887997

protein homodimerization activity (molecular function, GO:0042803)
- A7IZE9: enables, IDA PMID:17445876
- BLOT5: enables, IDA PMID:17445876

serine-type endopeptidase activity (molecular function, GO:0004252)
- A1KXI1: enables, ISS

Organism: Blomia tropicalis
